Phenotype: abnormal sperm number
Species: Mus musculus
Database: Mouse Genome Informatics, Mammalian Phenotype annotations of single-gene genotypes
Description: increased or decreased numbers of spermatozoa
Identifier: MP:0002673
Synonyms: abnormal sperm count
Parent terms: is a abnormal gametogenesis
Child terms with annotated genes: oligozoospermia (387); azoospermia (235); necrospermia (14); increased sperm number (9)
Further genes annotated only to more specific terms: 604

Genes whose perturbation gives this phenotype (15):
- Ube2j1 (ubiquitin-conjugating enzyme E2J 1): Ube2j1<tm1.2Hpl>/Ube2j1<tm1.2Hpl> PMID:25320092
- Csf1 (colony stimulating factor 1 (macrophage)): Csf1<op>/Csf1<op> PMID:8828834
- Ash1l (ASH1 like histone lysine methyltransferase): Ash1l<Gt(AL0395)Wtsi>/Ash1l<Gt(AL0395)Wtsi> PMID:26333994
- Rad50 (RAD50 double strand break repair protein): Rad50<tm4.1Jpt>/Rad50<+> PMID:24532689
- Tsga10 (testis specific 10): Tsga10<em1Smoc>/Tsga10<+> PMID:32790169
- Alk (anaplastic lymphoma kinase): Alk<tm1.1Rhp>/Alk<tm1.1Rhp> PMID:25955180
- Lgr4 (leucine-rich repeat-containing G protein-coupled receptor 4): Lgr4<Gt(pU-21)1Kymm>/Lgr4<Gt(pU-21)1Kymm> PMID:17079737
- Atn1 (atrophin 1): Atn1<tm1Rexu>/Atn1<tm1Rexu> PMID:19681162
- repro31: repro31/repro31
- Adamtsl2 (ADAMTS-like 2): Adamtsl2<stb>/Adamtsl2<stb> PMID:5713631
- S100a11 (S100 calcium binding protein A11): S100a11<tm1Wen>/S100a11<tm1Wen> PMID:14579419
- Pate4 (prostate and testis expressed 4): Pate4<tm1Osb>/Pate4<tm1Osb> PMID:30452524
- Sox8 (SRY (sex determining region Y)-box 8): Sox8<tm1Mkob>/Sox8<tm1Mkob> PMID:18342849
- repro33: repro33/repro33
- Fos (Fos proto-oncogene, AP-1 transcription factor subunit): Fos<tm1Pa>/Fos<tm1Pa> PMID:1423615
